2nd branchial membrane endoderm
Mus musculus, Alliance of Genome Resources curated wild-type expression

Identifier: EMAPA:16274
Parent terms: is a branchial arch endoderm; part of 2nd branchial membrane
Aspect: anatomical structure

Genes expressed here (1):
- Osr1 (odd-skipped related transcription factor 1): (TS17, RNA in situ) PMID:10473132
